Organism: Homo sapiens
Source: Gene Ontology annotations
Aspect: biological process
Evidence codes: IEA electronic annotation; ISS sequence or structural similarity

Genes annotated directly (2):
- S1PR1 (sphingosine-1-phosphate receptor 1): involved in, ISS; IEA
- MIR195 (microRNA 195): involved in, ISS

GO term: cardiac muscle tissue growth involved in heart morphogenesis
The developmental growth of cardiac muscle tissue that contributes to the shaping of the heart.
Identifier: GO:0003245
Parent terms: is a growth involved in heart morphogenesis; is a cardiac muscle tissue growth; part of cardiac muscle tissue morphogenesis
